Organism: Homo sapiens
Source: Rat Genome Database disease ontology annotations
Evidence codes: EXP inferred from experiment; IAGP association of genotype and phenotype

Genes annotated directly (1):
- MAF (MAF bZIP transcription factor): EXP from CTD; IAGP from ClinVar; IAGP from OMIM; 6 more

Disease: Ayme-Gripp syndrome
A syndrome characterized by congenital cataracts, sensorineural hearing loss, intellectual disability, seizures, brachycephaly, a distinctive flat facial appearance, and reduced growth that has material basis in heterozygous mutation in MAF on chromosome 16q23.2.
Identifier: DOID:0111688
Synonyms: AYGRP; congenital cataracts with sensorineural deafness, Down syndrome-like facial appearance, short stature, and mental retardation
Parent terms: is a autosomal dominant disease; is a sensorineural hearing loss; is a intellectual disability; is a syndrome; is a cataract; is a Facies; is a Growth Disorders
